Gene set: mir15b
Organism: Homo sapiens
Source: Harmonizome dataset GeneRIF Biological Term Annotations
Set type: biological term
Association: gene-biological term associations from literature-supported statements describing functions of genes
Measurement: association by literature curation
microRNA 15b. microRNAs (miRNAs) are short (20-24 nt) non-coding RNAs that are involved in post-transcriptional regulation of gene expression in multicellular organisms by affecting both the stability and translation of mRNAs. miRNAs are transcribed by RNA polymerase II as part of capped and polyadenylated primary transcripts (pri-miRNAs) that can be either protein-coding or non-coding. The primary transcript is cleaved by the Drosha ribonuclease III enzyme to produce an approximately 70-nt stem-loop precursor miRNA (pre-miRNA), which is further cleaved by the cytoplasmic Dicer ribonuclease to generate the mature miRNA and antisense miRNA star (miRNA*) products. The mature miRNA is incorporated into a RNA-induced silencing complex (RISC), which recognizes target mRNAs through imperfect base pairing with the miRNA and most commonly results in translational inhibition or destabilization of the target mRNA. The RefSeq represents the predicted microRNA stem-loop. [provided by RefSeq, Sep 2009] (NCBI Entrez Gene Database, 406949)

Genes (8):
- BAD (BCL2 associated agonist of cell death)
- BCL2 (BCL2 apoptosis regulator)
- BMI1 (BMI1 proto-oncogene, polycomb ring finger)
- CCND1 (cyclin D1)
- MIR106B (microRNA 106b)
- MIR15B (microRNA 15b)
- MIR16-1 (microRNA 16-1)
- MIR200B (microRNA 200b)
